# PLAGL1

Organism: Homo sapiens
Source: Harmonizome dataset Pathway Commons Protein-Protein Interactions
Set type: interacting protein
Association: protein-protein associations from low-throughput or high-throughput protein-protein interaction data
Measurement: association by data aggregation

pleiomorphic adenoma gene-like 1. This gene encodes a C2H2 zinc finger protein with transactivation and DNA-binding activities. It has been shown to have anti-proliferative properties, and thus thought to function as a tumor suppressor. In addition, overexpression of this gene during fetal development is believed to underlie the rare disorder, transient neonatal diabetes mellitus (TNDM). This gene is imprinted, with preferential expression of the paternal allele in many tissues, however, biallelic expression has been noted in peripheral blood leucocytes. A recent study reports that tissue-specific imprinting results from variable utilization of monoallelic and biallelic promoters. Many transcript variants differing in the 5' UTR and encoding two different isoforms, have been found for this gene. [provided by RefSeq, Oct 2010] (NCBI Entrez Gene Database, 5325)

Genes (10):
CREBBP, DAXX, EP300, HDAC1, PIAS2, PML, SMAD3, TP53, UBC, UBE2I

Link: http://www.ncbi.nlm.nih.gov/gene/5325
